# cfa-miR-367

Organism: Canis lupus familiaris
Source: miRDB v6.0
Method: targets predicted by MirTarget, scored from 50 to 100; a score above 80 is most likely real

Predicted targets, score 80 to 90 (20):
PRPF39, TMED2, ADNP, ENY2, RIMOC1, ARRDC4, SH3TC2, CDKL2, CNTNAP2, ABCA5, ZNF831, FMN1, CNOT6, CKS2, TMEM68, ZBTB35, ZCCHC14, HNRNPH3, ABCC3, LEKR1

Predicted targets, score 90 to 100 (7):
- FBXO33 (F-box protein 33)
- UBE2D3 (ubiquitin conjugating enzyme E2 D3)
- MEIS2 (Meis homeobox 2)
- SMARCA5 (SWI/SNF related, matrix associated, actin dependent regulator of chromatin, subfamily a, member 5)
- COPS2 (COP9 signalosome subunit 2)
- PEG10 (paternally expressed 10)
- NRIP1 (nuclear receptor interacting protein 1)

Transcript models since retired from RefSeq, score 80 or more (62):
- XM_003434067
- XM_003434068
- XM_005617335
- XM_005619549
- XM_005620586
- XM_005623362
- XM_005626285
- XM_005628664
- XM_005628665
- XM_005628666
- XM_005633349
- XM_005634606
- XM_005634607
- XM_005634649
- XM_005635178
- XM_005637107
- XM_005638219
- XM_005638765
- XM_005638766
- XM_005639510
- XM_005639513
- XM_005639514
- XM_014106563
- XM_014106564
- XM_014106568
- XM_014106795
- XM_014109519
- XM_014109521
- XM_014109759
- XM_014110037
- XM_014110173
- XM_014110174
- XM_014110175
- XM_014110176
- XM_014110177
- XM_014110178
- XM_014110179
- XM_014110180
- XM_014110181
- XM_014110182
- XM_014110183
- XM_014110184
- XM_014110185
- XM_014111043
- XM_014111242
- XM_014111243
- XM_014113077
- XM_014113078
- XM_014113079
- XM_014113080
- XM_014113093
- XM_014115879
- XM_014116110
- XM_014116442
- XM_014117578
- XM_014117992
- XM_534100
- XM_535225
- XM_537573
- XM_843445
- XM_850778
- XM_852092
